Organism: Homo sapiens
Source: Gene Ontology annotations
Aspect: biological process
Evidence codes: IBA biological aspect of ancestor; IEA electronic annotation; ISS sequence or structural similarity

Genes annotated directly (8):
- FXR2 (FMR1 autosomal homolog 2): involved in, IBA
- SHANK3 (SH3 and multiple ankyrin repeat domains 3): involved in, ISS
- GRM5 (glutamate metabotropic receptor 5): involved in, IEA
- FMR1 (fragile X messenger ribonucleoprotein 1): involved in, IBA
- FXR1 (FMR1 autosomal homolog 1): involved in, IBA
- KIT (KIT proto-oncogene, receptor tyrosine kinase): involved in, IEA
- NEURL1 (neuralized E3 ubiquitin protein ligase 1): involved in, ISS; IBA; IEA
- NPTN (neuroplastin): involved in, ISS

GO term: positive regulation of long-term neuronal synaptic plasticity
A process that increases long-term neuronal synaptic plasticity, the ability of neuronal synapses to change long-term as circumstances require. Long-term neuronal synaptic plasticity generally involves increase or decrease in actual synapse numbers.
Identifier: GO:0048170
Synonyms: up regulation of long-term neuronal synaptic plasticity; up-regulation of long-term neuronal synaptic plasticity; upregulation of long-term neuronal synaptic plasticity
Parent terms: is a regulation of long-term neuronal synaptic plasticity; is a positive regulation of neurogenesis
